# Eplerenone Action Pathway

Organism: Rattus norvegicus
Source: SMPDB, Enrichment Map gene sets
Note: members projected from human orthologs

Genes (29):
- Atp1a1 (ATPase Na+/K+ transporting subunit alpha 1)
- Atp1a2 (ATPase Na+/K+ transporting subunit alpha 2)
- Atp1a3 (ATPase Na+/K+ transporting subunit alpha 3)
- Atp1a4 (ATPase Na+/K+ transporting subunit alpha 4)
- Atp1b1 (ATPase Na+/K+ transporting subunit beta 1)
- Atp1b2 (ATPase Na+/K+ transporting subunit beta 2)
- Atp1b3 (ATPase Na+/K+ transporting subunit beta 3)
- Clcnkb (chloride voltage-gated channel Kb)
- Fxyd2 (FXYD domain-containing ion transport regulator 2)
- Nr3c2 (nuclear receptor subfamily 3, group C, member 2)
- Scnn1a (sodium channel epithelial 1 subunit alpha)
- Scnn1b (sodium channel epithelial 1 subunit beta)
- Scnn1g (sodium channel epithelial 1 subunit gamma)
- Slc12a1 (solute carrier family 12 member 1)
- Slc12a3 (solute carrier family 12 member 3)
- Slc12a6 (solute carrier family 12, member 6)
- Slc14a2 (solute carrier family 14 member 2)
- Slc1a1 (solute carrier family 1 member 1)
- Slc22a2 (solute carrier family 22 member 2)
- Slc22a6 (solute carrier family 22 member 6)
- Slc38a4 (solute carrier family 38, member 4)
- Slc3a1 (solute carrier family 3 member 1)
- Slc3a2 (solute carrier family 3 member 2)
- Slc6a20a (solute carrier family 6 member 20a)
- Slc7a5 (solute carrier family 7 member 5)
- Slc7a6 (solute carrier family 7 member 6)
- Slc7a7 (solute carrier family 7 member 7)
- Slc7a8 (solute carrier family 7 member 8)
- Slc7a9 (solute carrier family 7 member 9)

Identifier: SMP0000135
